ATOH1 (atonal bHLH transcription factor 1)
Homo sapiens, ChEA3 tissue library, fibroblast

Content: genes co-expressed with the factor in samples of this tissue

Co-expressed genes (300):
GFI1, POU4F3, CCER2, ADAM11, CRACR2B, CA7, FEV, CH17-248H7.2, MDK, FAM89B, CCL1, CYP26B1, AMIGO3, RRAD, CYP1A1, RP11-411B10.5, CHRM4, CBFA2T3, MKNK2, SSBP4, KCNC1, WNT9A, LTBP3, SOHLH1, CH507-216K13.1,
PNPLA2, FOXJ1, MICALL2, SLC25A22, THBD, AVP, SLURP1, PPP1R1A, SQSTM1, GPR88, GPD1, CKB, EEF1A2, CRYBA2, RP11-203M5.6, SHC1, TNFAIP2, DVL1, ENTPD8, CD7, ESPN, IGLV1-50, ZNF385A, BSNDP1, IFI30,
FGF11, MID1IP1, USH1G, TNFRSF18, RALGDS, RP11-34H11.6, TMEM158, MC5R, TYMP, SCX, SOX8, TWF2, EFNA3, CBARP, PARP10, HLA-A, GJD3, JUND, NR0B1, TRIM8, ATP2B3, USP2, SRXN1, SRPK3, OXT,
RASA4, EPHX1, PITPNM3, RP11-12A20.12, GIT1, CEP170B, TMIE, SH2B2, AKR1B10, AJM1, RP11-548K12.3, APOL1, PIM3, GSE1, SBF1, LBX2, HOXD1, ABCD1, HTRA3, ZFPM1, PKN1, EPN3, MFSD12, PRKD2, RNF208,
LGI3, PRR5, SLC7A4, FRG2LP, CHRD, HMGA1, PITX3, TAP2, LZTS2, GRK2, HES6, PRR7, PDLIM4, AKT1, PPP1R9B, FAM20C, JAG2, DGKZ, PACSIN1, CASZ1, MELTF, CDH24, SIPA1, KLRC3, RTN4RL2,
PLXNB2, ABHD8, DDN, RP11-374M1.11, CBX6, EPGN, PRKCD, MEF2D, TGFB1, RP11-561N12.6, ACAP3, ZBTB42, OTOP2, SNCG, SCRIB, MIR1199, RP11-393M18.5, COQ8A, PLEKHH3, AC018696.1, TKT, LAMA5, SLC6A8, IGKV3D-7, UPF1,
TMT1B, GDF15, PPP6R2P1, MAFG, CLU, EXOC3L1, TEKTIP1, GZMM, ADSS1, RBM38, LY6E, CACNA1G, ZMIZ1, ABHD2, APOL3, MDGA1, WASF2, MAP3K11, HIC1, DMPK, PKD1, KLRC4, ARPC1B, PARD6A, PIDD1,
EPS8L2, RHBDF1, LRRC10B, RP11-295K3.1, SH3GLB2, LYNX1, ESRRA, ALAS1, TBX1, ADAM15, CTSA, ARMC5, CTD-2355J17.2, CDC42EP4, RP11-368M16.9, MADD, MMRN2, CIC, CH17-132F21.4, TP53I13, ARHGAP23, SREBF1, GPR153, BARHL1, CREG1,
MAPRE3, THRA, CES2, RXRA, SPAG9, SH3BP1, TAFA3, RP11-927P21.4, MINK1, INF2, IRF1, ANXA11, TMEM259, TPRN, RAB11FIP5, ZBTB7B, MGAT4B, MPZ, ABHD15, BHMT2, CST3, TTYH3, HLA-B, RP11-157L3.6, ELL,
PRR35, PIP5K1C, KIAA1755, TSC22D4, KRT39, C14orf132, FSCN1, PRKACA, RP11-328P23.3, EHBP1L1, UBTD1, EVA1B, CAPN5, BHLHA15, ANKRD63, REM2, ACSL5, NGFR, SLC17A7, SLC16A3, RARA, MAP7D1, TXNIP, H2AC25, SEC14L2,
SKI, MBD3L4, ABTB2, STAT3, ITPKA, NR2F6, MIDN, HLA-C, CXXC5, CDKN1A, GPC1, KDM2A, CSNK1G2, POU4F1, CD79A, VASN, LONRF3, PSMB10, CDRT15P14, RHOBTB2, CNPPD1, PDXP, CRAT, HEXIM1, PROB1,
AL034550.1, LAGE3, ADGRB1, NLRC5, SMIM1, BAG3, GRAMD4, GAMT, PLEC, RELT, RP11-561N12.5, NBL1, AHNAK2, RNF10, CLSTN3, WDR81, ALS2CL, SREBF2, AGAP3, SIGIRR, KEAP1, IFI6, RP11-147B8.4, CDC34, CEL
